# g2R

Organism: Caenorhabditis elegans
Source: Alliance of Genome Resources curated wild-type expression

Pharyngeal gland cell 2R.

Genes expressed here (24):
- B0280.7 (uncharacterized protein): (Nematoda Life Stage, in situ reporter) PMID:22759833
- F15D4.5 (CCHC-type domain-containing protein): (Nematoda Life Stage, in situ reporter) PMID:22759833
- gly-15 (Beta-1,3-galactosyl-O-glycosyl-glycoprotein beta-1,6-N-acetylglucosaminyltransferase 3): (Nematoda Life Stage, in situ reporter) PMID:22759833
- hlh-2 (Helix-loop-helix protein hlh-2): (Nematoda Life Stage, immunohistochemistry) PMID:9187144
- inx-11 (Innexin;Innexin-11): (Nematoda Life Stage, in situ reporter) PMID:19621339
- inx-3 (Innexin-3): (Nematoda Life Stage, in situ reporter) PMID:19621339
- inx-7 (Innexin;Innexin-7): (Nematoda Life Stage, in situ reporter) PMID:19621339
- inx-9 (Innexin): (Nematoda Life Stage, in situ reporter) PMID:19621339
- lys-8 (LYSozyme): (Nematoda Life Stage, in situ reporter) PMID:11997343
- nas-12 (Zinc metalloproteinase nas-12): (Nematoda Life Stage, in situ reporter) PMID:22759833
- nlr-1 (Neurexin like receptor 1): (Nematoda Life Stage, in situ reporter) PMID:21055481
- phat-1 (ShKT domain-containing protein): (Nematoda Life Stage, in situ reporter) PMID:22759833
- phat-2 (ShKT domain-containing protein): (Nematoda Life Stage, in situ reporter) PMID:22759833
- phat-3 (ShKT domain-containing protein): (Nematoda Life Stage, in situ reporter) PMID:22759833
- phat-4 (ShKT domain-containing protein): (Nematoda Life Stage, in situ reporter) PMID:22759833
- phat-6 (PHAryngeal gland Toxin-related): (Nematoda Life Stage, in situ reporter) PMID:22759833
- scl-3 (SCP domain-containing protein): (Nematoda Life Stage, in situ reporter) PMID:22759833
- srlf-30 (SXP/RAL-2 family protein Ani s 5-like cation-binding domain-containing protein): (Nematoda Life Stage, in situ reporter) PMID:22759833
- T05B4.13 (ShKT domain-containing protein): (Nematoda Life Stage, in situ reporter) PMID:22759833
- unc-7 (Innexin;Innexin unc-7): (Nematoda Life Stage, in situ reporter) PMID:19621339
- wrt-3 (Warthog protein 3): (Nematoda Life Stage, in situ reporter) PMID:22759833
- Y110A2AL.2 (CC domain-containing protein): (Nematoda Life Stage, RNA in situ) PMID:22759833
- Y76B12C.3 (Selenoprotein F;Selenoprotein F/M domain-containing protein): (Nematoda Life Stage, in situ reporter) PMID:22759833
- Y8A9A.2 (Flo11 domain-containing protein): (Nematoda Life Stage, in situ reporter) PMID:22759833

Identifier: WBbt:0004524
Parent terms: is a g2
